# 3-methylbutanoyl-CoA dehydrogenase activity

Organism: Arabidopsis thaliana
Source: Gene Ontology annotations
Aspect: molecular function
Evidence codes: IBA biological aspect of ancestor; IDA direct assay; IEA electronic annotation; ISS sequence or structural similarity

Catalysis of the reaction: 3-methylbutanoyl-CoA + H+ + oxidized [electron-transfer flavoprotein] = 3-methyl-(2E)-butenoyl-CoA + reduced [electron-transfer flavoprotein].

Genes annotated directly (1):
- IVD (isovaleryl-CoA-dehydrogenase): enables, IDA PMID:11402190; IEA; IBA; ISS PMID:10380813

Identifier: GO:0008470
Synonyms: isovaleryl-CoA dehydrogenase activity
Parent terms: is a short-chain fatty acyl-CoA dehydrogenase activity
